Organism: Pseudomonas aeruginosa PAO1
Source: iModulonDB, dataset precise411
Method: independent component analysis of an RNA expression compendium
Expression variance explained: 0.46%

Member genes:
- PA2327: ABC transporter permease [Inorganic ion transport and metabolism]
- PA2328: hypothetical protein [Inorganic ion transport and metabolism]
- PA2329: ABC transporter ATP-binding protein [Inorganic ion transport and metabolism]
- PA2330: hypothetical protein [Lipid transport and metabolism]
- PA2331: hypothetical protein [Post-translational modification, protein turnover,and chaperones]

iModulon: AHL iModulon
Regulator: AHL
Function: AHL synthesis
Category: Quorum Sensing
Overlap with the known regulon: precision 80%, recall 100%
